Organism: Sus scrofa
Source: Gene Ontology annotations
Aspect: molecular function
Further genes annotated only to more specific terms: 543
Evidence codes: IEA electronic annotation

Genes annotated directly (1):
- PKD2L1 (polycystin 2 like 1, transient receptor potential cation channel): contributes to, IEA

Genes annotated directly: enables, IEA (23):
MCOLN1, MCOLN2, MCOLN3, ROMO1, SLC29A4, SLC30A1, SLC30A10, SLC30A2, SLC30A3, SLC30A4, SLC30A5, SLC30A6, SLC30A7, SLC30A8, SLC30A9, SLC41A1, SLC41A2, SLC41A3, SLC5A1, SLC5A4, TRPM1, TRPM6, TRPM7

GO term: monoatomic cation transmembrane transporter activity
Enables the transfer of cation from one side of a membrane to the other.
Identifier: GO:0008324
Synonyms: transmembrane cation transporter activity
Parent terms: is a monoatomic ion transmembrane transporter activity
Child terms with annotated genes: monoatomic cation channel activity (313); proton transmembrane transporter activity (142); solute:monoatomic cation symporter activity (92); ATPase-coupled monoatomic cation transmembrane transporter activity (51); monoatomic cation efflux transmembrane transporter activity (1); metal ion transmembrane transporter activity (395); amino acid:monoatomic cation antiporter activity (2)
